Organism: Macaca mulatta
Source: Gene Ontology annotations
Aspect: biological process
Evidence codes: IEA electronic annotation

Genes annotated directly (1):
- TGFB2 (transforming growth factor beta 2): involved in, IEA

GO term: negative regulation of epithelial to mesenchymal transition involved in endocardial cushion formation
Any process that stops, prevents or reduces the frequency, rate or extent of epithelial to mesenchymal transition involved in endocardial cushion formation.
Identifier: GO:1905006
Synonyms: down regulation of epithelial to mesenchymal transition involved in endocardial cushion formation; down-regulation of epithelial to mesenchymal transition involved in endocardial cushion formation; downregulation of epithelial to mesenchymal transition involved in endocardial cushion formation
Parent terms: is a negative regulation of cardiac epithelial to mesenchymal transition; is a regulation of epithelial to mesenchymal transition involved in endocardial cushion formation
Regulates: negatively regulates epithelial to mesenchymal transition involved in endocardial cushion formation
